Gene set: MP_ENLARGED_URINARY_BLADDER
Species: Mus musculus
Database: MSigDB 2026.2.Mm, Mammalian Phenotype Ontology
Description: increased size of the distensible musculomembranous organ that serves to collect and store urine excreted by the kidneys
Exact source: MP:0011874

Members (111):
- H2bc4 (H2B clustered histone 4)
- Katnal1 (katanin p60 subunit A-like 1)
- Zfyve26 (zinc finger, FYVE domain containing 26)
- Dnai2 (dynein axonemal intermediate chain 2)
- Fhip1b (FHF complex subunit HOOK interacting protein 1B)
- C2cd3 (C2 calcium-dependent domain containing 3)
- Ulk3 (unc-51-like kinase 3)
- Pdzph1 (PDZ and pleckstrin homology domains 1)
- Tmem8b (transmembrane protein 8B)
- Tmem74 (transmembrane protein 74)
- Col6a3 (collagen, type VI, alpha 3)
- Tmem125 (transmembrane protein 125)
- Arih1 (ariadne RBR E3 ubiquitin protein ligase 1)
- Upk1a (uroplakin 1A)
- Entr1 (endosome associated trafficking regulator 1)
- Ptch2 (patched 2)
- Mical2 (microtubule associated monooxygenase, calponin and LIM domain containing 2)
- Mrgprb2 (MAS-related GPR, member B2)
- Larp1 (La ribonucleoprotein 1, translational regulator)
- Fuca1 (fucosidase, alpha-L- 1, tissue)
- Alad (aminolevulinate, delta-, dehydratase)
- Lmod3 (leiomodin 3 (fetal))
- Dach2 (dachshund family transcription factor 2)
- Arrdc4 (arrestin domain containing 4)
- Tenm4 (teneurin transmembrane protein 4)
- Slc3a1 (solute carrier family 3, member 1)
- Vps33a (VPS33A CORVET/HOPS core subunit)
- Kctd3 (potassium channel tetramerisation domain containing 3)
- Gars1 (glycyl-tRNA synthetase 1)
- Ctps1 (cytidine 5'-triphosphate synthase 1)
- Rnd2 (Rho family GTPase 2)
- Gbx1 (gastrulation brain homeobox 1)
- Alg6 (ALG6 alpha-1,3-glucosyltransferase)
- Erlin1 (ER lipid raft associated 1)
- Zfp236 (zinc finger protein 236)
- Rad54l2 (RAD54 like 2 (S. cerevisiae))
- Pcdhb13 (protocadherin beta 13)
- Disp3 (dispatched RND transporter family member 3)
- Rprml (reprimo-like)
- Hgsnat (heparan-alpha-glucosaminide N-acetyltransferase)
- Top2a (topoisomerase (DNA) II alpha)
- Calcoco1 (calcium binding and coiled coil domain 1)
- Dbndd2 (dysbindin domain containing 2)
- Slc36a1 (solute carrier family 36 (proton/amino acid symporter), member 1)
- Dqx1 (DEAQ RNA-dependent ATPase)
- Ggh (gamma-glutamyl hydrolase)
- Atl3 (atlastin GTPase 3)
- Lrp6 (low density lipoprotein receptor-related protein 6)
- Dync2i1 (dynein 2 intermediate chain 1)
- Fbxo25 (F-box protein 25)
- Polr1b (polymerase (RNA) I polypeptide B)
- Aass (aminoadipate-semialdehyde synthase)
- Atp8b1 (ATPase, class I, type 8B, member 1)
- Psma8 (proteasome subunit alpha 8)
- Tanc1 (tetratricopeptide repeat, ankyrin repeat and coiled-coil containing 1)
- Prdm4 (PR domain containing 4)
- Katnal2 (katanin p60 subunit A-like 2)
- Gramd2a (GRAM domain containing 2A)
- Edc3 (enhancer of mRNA decapping 3)
- Pgbd1 (piggyBac transposable element derived 1)
- Cdk12 (cyclin dependent kinase 12)
- Nhsl2 (NHS like 2)
- Ptp4a1 (protein tyrosine phosphatase 4a1)
- Bdp1 (B double prime 1, subunit of RNA polymerase III transcription initiation factor IIIB)
- Rabgap1 (RAB GTPase activating protein 1)
- E2f6 (E2F transcription factor 6)
- Clcnkb (chloride channel, voltage-sensitive Kb)
- Crx (cone-rod homeobox)
- Myo6 (myosin VI)
- Spns3 (SPNS lysolipid transporter 3, sphingosine-1-phosphate (putative))
- Hdgfl3 (HDGF like 3)
- Rttn (rotatin)
- Hsd17b4 (hydroxysteroid (17-beta) dehydrogenase 4)
- Myh8 (myosin, heavy polypeptide 8, skeletal muscle, perinatal)
- Adamtsl3 (ADAMTS-like 3)
- Rab39b (RAB39B, member RAS oncogene family)
- Col10a1 (collagen, type X, alpha 1)
- Mogat1 (monoacylglycerol O-acyltransferase 1)
- Skic3 (SKI3 subunit of superkiller complex)
- Jade2 (jade family PHD finger 2)
- Polr3a (polymerase (RNA) III (DNA directed) polypeptide A)
- Dym (dymeclin)
- Ddb1 (damage specific DNA binding protein 1)
- Dip2c (disco interacting protein 2 homolog C)
- Slc30a2 (solute carrier family 30 (zinc transporter), member 2)
- Snd1 (staphylococcal nuclease and tudor domain containing 1)
- Fbxw10 (F-box and WD-40 domain protein 10)
- Ypel2 (yippee like 2)
- Mgrn1 (mahogunin, ring finger 1)
- Pramel1 (PRAME like 1)
- Plekha5 (pleckstrin homology domain containing A5)
- Trim13 (tripartite motif-containing 13)
- Rnf128 (ring finger protein 128)
- Brat1 (BRCA1-associated ATM activator 1)
- Acbd3 (acyl-Coenzyme A binding domain containing 3)
- Phip (pleckstrin homology domain interacting protein)
- Caap1 (caspase activity and apoptosis inhibitor 1)
- Brd9 (bromodomain containing 9)
- Nexmif (neurite extension and migration factor)
- Gls2 (glutaminase 2 (liver, mitochondrial))
- Nelfa (negative elongation factor complex member A, Whsc2)
- Ppfibp2 (PTPRF interacting protein, binding protein 2 (liprin beta 2))
- Ssu2 (ssu-2 homolog)
- Tceal3 (transcription elongation factor A (SII)-like 3)
- Btf3 (basic transcription factor 3)
- Syce2 (synaptonemal complex central element protein 2)
- Golt1b (golgi transport 1B)
- Foxr1 (forkhead box R1)
- Ubtf (upstream binding transcription factor, RNA polymerase I)
- Polr3d (polymerase (RNA) III (DNA directed) polypeptide D)
- Cckar (cholecystokinin A receptor)
